GO term: zymosterol biosynthetic process
Species: Xenopus tropicalis
Database: Gene Ontology annotations
Description: The chemical reactions and pathways resulting in the formation of zymosterol, (5alpha-cholesta-8,24-dien-3beta-ol).
Identifier: GO:0036197
Synonyms: zymosterol anabolism; zymosterol biosynthesis; zymosterol formation; zymosterol synthesis
Parent terms: is a sterol biosynthetic process; is a zymosterol metabolic process; is a secondary alcohol biosynthetic process
Aspect: biological process
Evidence codes: IBA biological aspect of ancestor

Genes annotated directly: involved in, IBA (4):
msmo1 LOC100497425 ch25h LOC100497262
